Transcription factor: JDP2 (Jun dimerization protein 2)
Species: Homo sapiens
Database: ChEA3, GTEx co-expression library
Content: the 300 genes whose expression follows the factor's most closely across GTEx samples

Co-expressed genes (300):
COLGALT1, DPYD, MIR4435-2HG, RAB32, SLFN12, IRAK3, PLEKHO2, DOK1, TLR4, ADAMTS2, ASAP1, DSE, CNN2, FES, PPP1R18, CYTOR, SDCBP, MLKL, HLX, CDC42EP2, FLI1, TICAM2, MGAT1, EMILIN2, LINC01960,
PLOD3, FTL, PTGER2, NABP1, SENCR, CGAS, LY96, IFNGR1, ARPC1B, PPM1F, TOR1A, CSF1, ARPC5, IL10RB, FXYD5, RP2, CARD6, CTSC, KLF7, RBMS1, EMP3, NOP10, MICB, TNFRSF1A, LASP1,
VGLL3, GNAI2, ZC3HAV1, CSGALNACT2, EVA1B, SERPINH1, ADAM17, IMPDH1, DDX60L, TMEM35B, S100A4, MAP3K3, BST1, SLC15A3, GIMAP1, MILR1, PXN, CARD16, ZBTB34, PPM1M, IL17RA, PLOD1, IFNGR2, CMTM7, GMFG,
ELF4, STX11, PGS1, C5AR2, CNIH4, CASP4, CARD8-AS1, CDC42EP3, PLSCR3, ADCY7, IKBIP, C14orf119, HCLS1, TRAM2, TNFRSF10D, RIN3, SLFN11, RNF135, RENBP, ADPGK, NUMB, ARAP3, RFLNB, PYGL, IL18R1,
TFE3, TSPAN4, TBXAS1, RAB8B, CMTM3, ZNF438, CARD8, CD33, CKLF, CCND3, CLIC1, VENTX, SH2B3, PEAK1, GLIPR2, C1orf162, TRIM38, MS4A6A, TRIM21, TMEM119, DRAM1, IFI16, PSMB8-AS1, ALDH3B1, RGS19,
IGF2BP2, SH2D3C, RARA-AS1, TRIM22, FADD, TPD52L2, FSTL1, VSIR, ADM, LINC02104, LINC01410, CASP10, ARHGAP24, RCN3, STK17B, ZNFX1, GIMAP2, TYROBP, PTPN12, AZI2, TRIM25, ATP6V0E1, FZD2, CYBA, APBB1IP,
BAX, GIMAP4, RASSF1, AGTRAP, CSF2RA, VIM-AS1, SH3BGRL3, SIPA1, CALHM2, LINC02289, CLEC4E, FAM151B, LINC00968, RARA, MIR3667HG, PALM2AKAP2, GAB3, ISY1, MAP3K11, PLXND1, PRCP, PCDH18, ICAM2, KCNE1, FBN1,
COMMD5, SIRPB2, MCUB, CASP1, SBF2, THEMIS2, RUNX2, NCF4, HAPSTR1, SP140L, RNASE6, FGR, SSH1, VASP, RNF149, MYD88, PELATON, CEACAM4, OSCAR, ARHGDIB, RALB, ZNF281, COTL1, RASGRP4, TAGLN2,
SERTAD1, FCGRT, IFITM1, MAPK14, BMX, MFNG, FBXO21, S100A6, SECTM1, SDF2, SWINGN, LAIR1, ATP8B4, TGFBR2, TLR2, LILRA6, SHKBP1, CPPED1, PCOLCE, ARHGAP25, CLIC2, ADGRE2, CAP1, DISC1, RHOG,
C3AR1, SIGLEC9, ABTB1, PXDN, ST20, RNF24, DAB2, FCER1G, VAMP5, ZDHHC18, AIF1, KIRREL1, GPX8, PRPF40B, IFNAR1, LILRA2, SVEP1, CASP8, TANK, GPX1, CFP, NRBF2, IL18RAP, TAL1, RAP1B,
NHSL2, BRI3, QTGAL, LOXL3, MANBA, IFNAR2, B9D2, IFITM2, DOP1A, LILRB2, RNASEL, CD68, CARS2, SLC31A2, GPSM3, ERICH1, SHISA5, IL27RA, ITGAM, SP110, UNC93B1, SLA, TMEM50A, OLFML3, CYBC1,
CHST14, LRRC25, SPI1, TPK1, STING1, PAK2, DOCK11, CHIC2, GMIP, PEAK3, ADGRE5, TMEM185B, UNC13D, GIMAP5, CLP1, ANXA2R, DRC4, TIPE2, SULT1A3, NECAP2, DOK3, LINC02285, PSTPIP1, SYNE3, SNX18
